macropinocytosis
Xenopus laevis, Gene Ontology annotations

An endocytosis process that results in the uptake of liquid material by cells from their external environment by the 'ruffling' of the cell membrane to form heterogeneously sized intracellular vesicles called macropinosomes, which can be up to 5 micrometers in size.

Identifier: GO:0044351
Parent terms: is a pinocytosis
Aspect: biological process
Evidence codes: ISS sequence or structural similarity

Genes annotated directly (1):
- snx33.S (sorting nexin 33 S homeolog): acts upstream of or within, ISS
